ZNF415 (zinc finger protein 415)
Homo sapiens, ChEA3 tissue library, prostate

Content: genes co-expressed with the factor in samples of this tissue

Co-expressed genes (300):
RPS9P1, NFATC3, ZNF705A, PCBP2P1, RPL23AP2, ZNF550, DCP1A, ZNF705EP, RPL13P6, ZFP90, CTD-2331H12.5, CYP4F24P, TSGA13, RP1-37E16.12, CTD-2666L21.1, EIF4ENIF1, RP11-212P7.1, ABCB1, UPK1A, UGT2A3, RP11-597A11.4, HSFY2, BBOF1, NKAPP1, RP4-614O4.11,
RNASE4, CCDC175, RP11-536C10.12, RP11-536C10.20, RP11-73B2.6, ZNF816, IDSP1, RP11-204M4.2, RP11-303G3.6, TCP10L, RP11-407P15.1, RP11-756A22.7, BMS1P3, ARSLP1, CTD-2649C14.1, WFIKKN2, RP13-33H18.1, PDXDC1, RFPL1, RP11-403P17.5, CCPG1, IGKJ1, RP5-937E21.8, MALRD1, AC004381.8,
FAM238A, SEPTIN7P6, DEFB109B, REG3A, RP13-210D15.9, IGKJ2, RPL23AP74, SIGLEC6, CLDN34, AC093063.2, ZNF512, XX-FW81066F1.2, CYP2G1P, MRPL35P3, CSPG4P5, ENPP7P3, CD99P1, RPL23AP51, PGA5, GLUD1P6, PARP4P3, RP11-605P22.1, AC025263.3, ANTXRLP1, ALPI,
TRGV1, RP1-172N19.1, DEFB131A, PPP1R2P1, UBE2L4, RP11-15B24.3, RP11-343C2.7, KIZ, RP11-433C9.3, RP11-100G15.10, BMS1P21, GS1-124K5.8, RP11-586K12.13, CSH1, SMIM10L2B, RBMY2BP, RP11-506K19.1, RP11-192I24.1, RP11-403I13.4, AC055876.1, RP13-210D15.4, RAB40AL, AC090774.2, MISFA, RP11-402G3.5,
RP3-370M22.8, AP005242.1, RP11-157L3.6, TRGV5, RP11-382B18.5, BCRP7, RAB28P5, CR848007.2, RP11-123K3.4, HNRNPCP2, RP11-529H20.3, AC007228.8, OR8T1P, CHMP4A, RP11-1221G12.2, AC016582.2, RP11-508N22.9, LINC00674, AC073135.8, CICP6, RP11-795F19.5, RP11-96C23.11, RP11-844P9.2, IL21, BPIFB9P,
AC005779.2, RP13-228J13.10, SIGLEC22P, RP11-342A23.1, CTD-2313N18.7, RP11-481L19.3, GOLGA8M, IDI2, VPS11, ANKRD62P1, RP11-472I20.5, PFN1P3, TMEM247, LA16C-60G3.6, GS1-600G8.4, ENDOU, AC009120.3, PTMAP3, HMGN2P27, LGALS17A, CTD-2547E10.6, DEFB109D, OR6E1P, RP11-402G3.3, RP11-266K4.1,
CTD-2285G11.1, CTD-2574D22.6, RP11-727A23.1, LDC1P, RP11-77K12.5, LILRA4, ENPP7P1, RP11-262H14.11, CTB-161M19.2, KLF17P2, CAPN3, CSH2, TP53TG3D, TBC1D26, CYP4A26P, OR7E12P, RP11-141C7.5, ENPP7P7, RP11-474N8.9, RP11-727A23.8, CLCP1, RP11-755J8.1, AL365273.1, OR5E1P, FAM74A3,
OR5BT1P, FGF10, BMS1P7, OR5BK1P, OR2A1, RP11-885B4.2, ADGRG3, RP11-98L5.5, PGBD4P3, RP11-903H12.5, SMURF2P1, CELF6, GPR79P, GS1-114I9.3, FAM91A3P, SAA2-SAA4, AC000095.12, INHCAP, TRPV2, DEFB109A, RP11-611O2.3, EEF1DP2, YTHDF3, C5orf67, NCOR1P1,
RP11-236F9.2, TSSK1B, ANKFN1, RP11-848G14.2, RP11-215A19.2, RP11-369J21.13, RP4-809F18.1, RP11-100G15.12, SCAMP1, ATXN3L, TRDC, AP002884.2, OR7E101P, OR5AH1P, ESRRAP2, KRTAP5-2, CLEC20A, FAM187B2P, RP11-193F5.4, NUDT7, AC023908.1, OR52H2P, PPP1R2P4, TPTE2P5, RP11-69H7.2,
TSSK2, UBE2Q2P11, RP11-23J9.6, PIK3R6, BMS1P12, RP11-346J10.2, RP11-697N18.3, SPDYE18, ATE1OSP, RP11-401E9.3, RP11-404P21.9, RP5-1173I20.1, ACTG1P10, ZNF718, VWFP1, OR10AB1P, PKD1L3, ACSM5P1, PTP4A1P6, MIPEPP3, MRPL42P4, RNF186, REP15, SMIM2, ZNF518A,
SPTLC1P1, UBE2Q2P6, GRIFIN, RP11-64D22.5, OR52V1P, PPP2R2D, ZCCHC18, AC010642.2, RP11-119D9.4, ZBTB32, PCBP2, RP11-343C2.9, AC244489.1, GS1-259H13.13, RP11-741G21.1, NRN1L, AP000347.4, RP11-274B21.13, RP11-182J1.14, RP11-50E11.2, LGALS9DP, ENPP7P2, SIGLEC14, NME2P1, RP11-453E17.3,
GOLGA2P2Y, MRPS31P4, OR9K1P, GIMD1, HCG27, AC027682.1, RP11-23J9.7, GOLGA8O, SULT1A3, EEF1DP7, SASH3, RP11-1223D19.1, AC092835.2, NPM1P23, CLEC19A, FAM90A2P, C3orf85, RP11-340E6.1, RP11-1281K21.2, HLA-J, FAM86KP, KRT18P12, RP11-206L10.8, SLC6A21P, SRP54-AS1
